Gene set: MP_ABNORMAL_CHLORIDE_LEVEL
Species: Mus musculus
Database: MSigDB 2026.2.Mm, Mammalian Phenotype Ontology
Description: any change in the amount of chloride, the major extracellular anion in mammals; it plays roles in tissue fluid homeostasis and also helps maintain proper blood volume, blood pressure, and body fluid pH
Exact source: MP:0012007

Members (188):
Gar1 Ush1c Ptpn20 Brms1 Zbtb4 Wwox Klk10 Atp8b1 Kctd1 Cpa2 Tbc1d4 Rin3 Ehd1 Stx19 Foxo3 Slc4a1 Spmap2l Farsa Cbx6 Cnbp Ajap1 Pdgfd Slc25a47 Carf Clcnkb
Tppp Vsx1 Itgb8 Zbtb24 Cpe Acsm2 Dbn1 Fam120c Ascc2 Klhl3 Tgfb1 Ermp1 Sesn3 Slc38a4 Gipc3 Cisd1 Fgf23 Tmem237 Nes Slc12a3 Slc28a1 Myl12b Nfat5 Sval1 Prkab1
Clcnka Atrip Kmt2d Cldn4 Tmt1b Zfp341 Traf2 Hsd17b1 Rrp8 Evc Elk4 Elmod1 Gad2 Acat2 Adcy6 Me2 Eif4enif1 Spata31d1c Usp20 Herc1 Abhd8 Tarbp1 Cdca8 Aff3 Oxgr1
Asb1 Entpd1 Ing4 Ap4e1 Togaram2 Aqp1 Wfdc18 Krt1 Stk39 Bsnd 1700012B09Rik Phip Zfp644 Tmem218 Adcy9 Tmprss15 Tenm4 Mcrs1 Avpr2 Scnn1b Clk1 Skic2 Btbd8 Gys2 Hsd11b2
Izumo1r Cldn34b2 Srp9 Fbxl3 Chn1 Gimap6 Stub1 Cyp11b2 Slc29a3 Ghr Zfp536 Apoc4 Slc12a1 Mmut Lepr Kif1b Hspa5 Spp1 1700029F12Rik Dnajc14 Adamts1 Htr7 Mc2r Slc26a3 Rnf7
Mtif3 Slc25a4 Cul3 Aldh16a1 Ipp Slco4c1 Adad1 Fam185a Slc4a11 Slc5a2 Plppr5 Mybpc3 Unc80 Adgrb1 Camsap3 Cacna1i Macir Atf2 Dach1 Lrba Umod Hmbox1 Myo7b Fbxw18 Kcne1
Alk Cul4a Proser2 Zscan10 Clcn2 Cdh23 Ppie Rbmx Kcnk5 Rad21l Cdca5 Dcx Eif4g2 Cldn17 Slco1b2 Clvs1 Upk2 Akr1b1 Chtf18 Mdk Bhlhe40 Nucks1 Knop1 Aqp6 Cstdc2
Atp6v0a4 Ift20 Tfcp2l1 C1qa Cldn7 Clcn7 Psg25 Kifbp Agpat1 Wnk4 Rnf25 Ppp1r35 Aadacl4
